positive regulation of lymphocyte apoptotic process
Homo sapiens, Harmonizome dataset GO Biological Process Annotations 2023

Any process that activates or increases the frequency, rate or extent of lymphocyte death by apoptotic process. (Gene Ontology, GO_0070230)

Link: http://amigo.geneontology.org/amigo/term/GO_0070230
Set type: biological process
Association: gene-biological process associations from curated gene annotations
Measurement: association by literature curation

Genes (7):
- CCL5 (C-C motif chemokine ligand 5)
- FNIP1 (folliculin interacting protein 1)
- IDO1 (indoleamine 2,3-dioxygenase 1)
- IL10 (interleukin 10)
- LGALS16 (galectin 16)
- PDCD1 (programmed cell death 1)
- PRELID1 (PRELI domain containing 1)
